Disease: nephrotic syndrome type 16
Species: Caenorhabditis elegans
Database: Alliance of Genome Resources disease annotations
Description: A familial nephrotic syndrome that has material basis in homozygous or compound heterozygous mutation in the KANK2 gene on chromosome 19p13.
Identifier: DOID:0080272
Synonyms: nephrotic syndrome 16; NPHS16
Parent terms: is a autosomal recessive disease; is a familial nephrotic syndrome
Evidence codes: IEA electronic annotation

Associated genes (1):
- vab-19 (ANK_REP_REGION domain-containing protein): implicated via orthology, IEA based on KANK2 (Hsa)
